Organism: Homo sapiens
Source: Harmonizome dataset HuGE Navigator Gene-Phenotype Associations
Set type: phenotype
Association: gene-phenotype associations by automated GWAS curation
Measurement: genetic association by text-mining

Genes (44):
- ATM (ATM serine/threonine kinase)
- CCR5 (C-C motif chemokine receptor 5)
- CFTR (CF transmembrane conductance regulator)
- CTLA4 (cytotoxic T-lymphocyte associated protein 4)
- CYP2C19 (cytochrome P450 family 2 subfamily C member 19)
- CYP2D6 (cytochrome P450 family 2 subfamily D member 6 (gene/pseudogene))
- FCGR2A (Fc gamma receptor IIa)
- FCGR3A (Fc gamma receptor IIIa)
- FCGR3B (Fc gamma receptor IIIb)
- FCN2 (ficolin 2)
- FCN3 (ficolin 3)
- GSTM1 (glutathione S-transferase mu 1)
- GSTP1 (glutathione S-transferase pi 1)
- HAX1 (HCLS1 associated protein X-1)
- HLA-A (major histocompatibility complex, class I, A)
- HLA-B (major histocompatibility complex, class I, B)
- HLA-DQA1 (major histocompatibility complex, class II, DQ alpha 1)
- HLA-DQB1 (major histocompatibility complex, class II, DQ beta 1)
- HLA-DRA (major histocompatibility complex, class II, DR alpha)
- HLA-DRB1 (major histocompatibility complex, class II, DR beta 1)
- IFITM3 (interferon induced transmembrane protein 3)
- IFNG (interferon gamma)
- IL10 (interleukin 10)
- IL12B (interleukin 12B)
- IL1B (interleukin 1 beta)
- IL1RN (interleukin 1 receptor antagonist)
- IL2 (interleukin 2)
- IL20 (interleukin 20)
- IL6 (interleukin 6)
- IL6R (interleukin 6 receptor)
- KLRC2 (killer cell lectin like receptor C2)
- MBL2 (mannose binding lectin 2)
- NOS3 (nitric oxide synthase 3)
- PTGIS (prostaglandin I2 synthase)
- SCGB3A2 (secretoglobin family 3A member 2)
- SERPINA1 (serpin family A member 1)
- SFTPD (surfactant protein D)
- TGFB1 (transforming growth factor beta 1)
- TLR1 (toll like receptor 1)
- TLR2 (toll like receptor 2)
- TLR4 (toll like receptor 4)
- TLR6 (toll like receptor 6)
- TNF (tumor necrosis factor)
- TNFRSF13B (TNF receptor superfamily member 13B)

Gene set: Respiratory Tract Infections
